Set: Muscular dystrophy, Selcen type ORPHA:199340
Species: Homo sapiens
Database: Enrichr library Orphanet Augmented 2021
Set type: genes associated with a disease
Resource: http://www.orphadata.org/

Genes (101):
- EGFR (epidermal growth factor receptor)
- LAMA5 (laminin subunit alpha 5)
- RAPH1 (Ras association (RalGDS/AF-6) and pleckstrin homology domains 1)
- S100A13 (S100 calcium binding protein A13)
- SPR (sepiapterin reductase)
- SERPINH1 (serpin family H member 1)
- BCAR1 (BCAR1 scaffold protein, Cas family member)
- PERP (p53 apoptosis effector related to PMP22)
- IGFBP6 (insulin like growth factor binding protein 6)
- TNFRSF12A (TNF receptor superfamily member 12A)
- NBL1 (NBL1, DAN family BMP antagonist)
- DAG1 (dystroglycan 1)
- MTSS2 (MTSS I-BAR domain containing 2)
- NHSL3 (NHS like 3)
- NFE2L1 (NFE2 like bZIP transcription factor 1)
- SPSB1 (splA/ryanodine receptor domain and SOCS box containing 1)
- SLC41A1 (solute carrier family 41 member 1)
- SIX5 (SIX homeobox 5)
- BAG3 (BAG cochaperone 3)
- CDC42EP1 (CDC42 effector protein 1)
- WFS1 (wolframin ER transmembrane glycoprotein)
- NR2F6 (nuclear receptor subfamily 2 group F member 6)
- RAB11FIP5 (RAB11 family interacting protein 5)
- BOK (BCL2 family apoptosis regulator BOK)
- AVPI1 (arginine vasopressin induced 1)
- CCND1 (cyclin D1)
- SNX33 (sorting nexin 33)
- WWTR1 (WW domain containing transcription regulator 1)
- SMTN (smoothelin)
- PPIC (peptidylprolyl isomerase C)
- MAP4 (microtubule associated protein 4)
- EPAS1 (endothelial PAS domain protein 1)
- GNA11 (G protein subunit alpha 11)
- LMNA (lamin A/C)
- RHOD (ras homolog family member D)
- PHLDA3 (pleckstrin homology like domain family A member 3)
- NCS1 (neuronal calcium sensor 1)
- FGFRL1 (fibroblast growth factor receptor like 1)
- TEAD4 (TEA domain transcription factor 4)
- CHPF (chondroitin polymerizing factor)
- EIF4G1 (eukaryotic translation initiation factor 4 gamma 1)
- GPC1 (glypican 1)
- AKT1S1 (AKT1 substrate 1)
- LAMB2 (laminin subunit beta 2)
- TRIM47 (tripartite motif containing 47)
- PTPN21 (protein tyrosine phosphatase non-receptor type 21)
- AMOTL2 (angiomotin like 2)
- YAP1 (Yes1 associated transcriptional regulator)
- NIBAN2 (niban apoptosis regulator 2)
- SH3BP4 (SH3 domain binding protein 4)
- PACSIN3 (protein kinase C and casein kinase substrate in neurons 3)
- BCAR3 (BCAR3 adaptor protein, NSP family member)
- HSPB8 (heat shock protein family B (small) member 8)
- GIPC1 (GIPC PDZ domain containing family member 1)
- ERRFI1 (ERBB receptor feedback inhibitor 1)
- SYDE1 (synapse defective Rho GTPase activating protein 1)
- ID1 (inhibitor of DNA binding 1)
- HRAS (HRas proto-oncogene, GTPase)
- CD276 (CD276 molecule)
- SEMA3F (semaphorin 3F)
- ITGA3 (integrin subunit alpha 3)
- TEAD1 (TEA domain transcription factor 1)
- MYO1C (myosin IC)
- CAVIN1 (caveolae associated protein 1)
- RHBDF1 (rhomboid 5 homolog 1)
- IL17RC (interleukin 17 receptor C)
- NR2F2 (nuclear receptor subfamily 2 group F member 2)
- SDC4 (syndecan 4)
- GLIS2 (GLIS family zinc finger 2)
- PVR (PVR cell adhesion molecule)
- KIF1C (kinesin family member 1C)
- TMEM54 (transmembrane protein 54)
- TEAD3 (TEA domain transcription factor 3)
- A4GALT (alpha 1,4-galactosyltransferase (P1PK blood group))
- HSPB1 (heat shock protein family B (small) member 1)
- PERM1 (PPARGC1 and ESRR induced regulator, muscle 1)
- PHLDA2 (pleckstrin homology like domain family A member 2)
- NHERF2 (NHERF family PDZ scaffold protein 2)
- EPHA2 (EPH receptor A2)
- MAP3K6 (mitogen-activated protein kinase kinase kinase 6)
- TRIP10 (thyroid hormone receptor interactor 10)
- SHB (SH2 domain containing adaptor protein B)
- CEP170B (centrosomal protein 170B)
- FRMD6 (FERM domain containing 6)
- CNOT12 (CCR4-NOT transcription complex subunit 12)
- EHD2 (EH domain containing 2)
- PLXNA1 (plexin A1)
- CAV1 (caveolin 1)
- NOL3 (nucleolar protein 3)
- CDR2L (cerebellar degeneration related protein 2 like)
- RAET1G (retinoic acid early transcript 1G)
- TMEM184B (transmembrane protein 184B)
- TULP3 (TUB like protein 3)
- SYNC (syncoilin, intermediate filament protein)
- SORBS3 (sorbin and SH3 domain containing 3)
- GNG12 (G protein subunit gamma 12)
- BMP1 (bone morphogenetic protein 1)
- CASKIN2 (CASK interacting protein 2)
- S100A16 (S100 calcium binding protein A16)
- TNFAIP1 (TNF alpha induced protein 1)
- CCN1 (cellular communication network factor 1)
